Phenotype: abnormal optic chiasm morphology
Species: Mus musculus
Database: Mouse Genome Informatics, Mammalian Phenotype annotations of single-gene genotypes
Description: any structural anomaly in the flattened quadrangular body that is the point of crossing of the fibers of the optic nerves
Identifier: MP:0009770
Synonyms: abnormal optic chiasma; abnormal optic decussation
Parent terms: is a abnormal optic nerve morphology
Child terms with annotated genes: absent optic chiasm (7); abnormal optic chiasm size (3)

Genes whose perturbation gives this phenotype (11):
- Scrib (scribbled planar cell polarity): Scrib<Crc>/Scrib<Crc> PMID:10862153
- Mybphl (myosin binding protein H-like): Mybphl<tm1a(KOMP)Wtsi>/Mybphl<tm1a(KOMP)Wtsi>
- Smg9 (SMG9 nonsense mediated mRNA decay factor): Smg9<tm1b(EUCOMM)Wtsi>/Smg9<tm1b(EUCOMM)Wtsi>
- Adamts3 (ADAM metallopeptidase with thrombospondin type 1 motif 3): Adamts3<tm1b(KOMP)Wtsi>/Adamts3<tm1b(KOMP)Wtsi>
- Ehbp1l1 (EH domain binding protein 1-like 1): Ehbp1l1<tm1a(EUCOMM)Wtsi>/Ehbp1l1<tm1a(EUCOMM)Wtsi>
- Brd2 (bromodomain containing 2): Brd2<em1(IMPC)Wtsi>/Brd2<em1(IMPC)Wtsi>
- H13 (histocompatibility 13): H13<tm1b(KOMP)Wtsi>/H13<tm1b(KOMP)Wtsi>
- Gli3 (GLI-Kruppel family member GLI3): Gli3<Xt>/Gli3<Xt> PMID:6049666
- Ssr2 (signal sequence receptor, beta): Ssr2<tm1b(EUCOMM)Wtsi>/Ssr2<tm1b(EUCOMM)Wtsi>
- Nsun2 (NOL1/NOP2/Sun domain family member 2): Nsun2<tm1a(EUCOMM)Wtsi>/Nsun2<tm1a(EUCOMM)Wtsi>
- B9d2 (B9 protein domain 2): B9d2<tm1a(EUCOMM)Wtsi>/B9d2<tm1a(EUCOMM)Wtsi>

Further genes annotated to more specific terms (9):
Atoh7, Gap43, Mapk8ip3, Morc2a, Pax2, Psph, Rpgrip1l, Vax1, Vsx2
